WT1 (WT1 transcription factor)
Homo sapiens, ChEA3 tissue library, upper GI

Content: genes co-expressed with the factor in samples of this tissue

Co-expressed genes (300):
SUB1P4, ZNF560, AC104843.3, OR4N3P, KERA, CHCHD2P6, ADAMTS20, APOL5, YBX1P10, RPSAP14, REM2, GTF3C3, RP11-159F24.2, CTA-215D11.4, NAT10, RPL36AP29, FNDC10, EIF3FP3, DKK2, SLC7A5P1, RDH8, MCM6, GZF1, ISOC2, ATF4P4,
NEMP2, BST2, ASNS, VOPP1, HOXB9, CLCF1, PITX3, RAD51B, HSPD1, NUCLEOLIN, RPL5P7, CSE1L, WDR88, RP11-480I12.2, GSK3B, FSCN1, TP53BP1, WDR33, SMARCAL1, CHCHD2, AREL1, HSP90AB1, TUBBP6, MCTS2, AJUBA,
WDR73, SSU72L2, PRKAR1B, EIF5A, NPM1, RP11-709A23.2, LAPTM4B, RP11-244F12.1, DDX21, COLQ, YWHAZP4, SSU72L5, ANXA2P1, C1QTNF6, HMGA1P1, SAPCD2, SIGMAR1, CCT6A, WDR5, RPL10P14, LPCAT1, CCT5, CCT5P2, AL021546.6, IQCJ-SCHIP1,
SLC25A3, ACTBP1, VAV2, ACTBP2, CH17-431G21.1, CD276, KRT8P14, MYO1B, AMD1P3, XRCC6P2, HNRNPA3P12, CTB-47B8.5, PTH1R, FBXL12, YBX1P2, GRIN3A, SNRPFP1, NDC1, POTEF, RP11-119F7.3, RPL30P2, HSPD1P5, SREK1IP1, SPANXC, HOXD11,
CEP55, PKMP5, NRG1, RP11-756P10.3, FJX1, HOXD13, VAX2, TEX19, KRT8P18, SLC3A2, AHCY, NSUN2, XPOT, XRCC6P5, ACTG1P19, WNT7B, KDM1A, HMX1, RP11-989E6.13, C9orf40, NUP88, HNRNPK, HSPA9P1, SLC9A3P2, RP11-215D10.1,
NIPSNAP2, PLK1, NOLC1, NEK2P4, GJA3, FKBP10, FIBCD1, RANP6, RP11-550F7.1, PSMB2, SART1, SCDP1, NECAB2, NR1H3, INTS14, YWHAZP2, PTGER3, AC097711.1, RP11-447H19.1, OR2AG2, KRT8P13, GAPDHP58, MARVELD1, RP11-815J4.7, PMS2P2,
SSTR5, YWHAG, SNX5P1, CHCHD2P2, RP11-69M1.3, UBQLN4P1, RP11-193H5.2, CGB8, MCM7, ULBP3, ACTG1P11, ACTG1P2, EIF4A1P7, CHCHD2P8, RP11-488L18.1, TUBB2BP1, KRT9, CHST10, SUPT16H, ACTL8, ALX4, PSME2P2, STC2, CAV1, EIF4A1P10,
KRT17P3, CGB5, RP11-630I5.1, SRP9P1, EEF1AKMT3, SLC7A5, CTC-512J14.7, HNRNPA3P10, GAPDHP29, HERC5, RPL19P13, FAM27E3, HNRNPA1P8, ANXA2P3, KLK14, EEF1A1P26, LHX3, RP11-89K11.1, PARP1, CDCA7, CPNE7, PPRC1, MINDY4, SPANXA1, SPANXA2,
TOMM34, ATP6V0E1P2, RP11-61N20.3, TMEM52B, GPR26, TLX1, KRT8P7, RP5-901A4.4, GAPDHP69, RPL9P28, NFU1, OLA1P1, RP11-536C10.20, NEMP1, MCM4, RP11-146E13.5, FBXO21, SCD, EIF1P5, SUPT3H, RGS20, GPC1, ALYREF, SPACDR, EIF3B,
GAPDHP38, MATN3, HSPA8P7, POTEKP, TFDP1, EEF1A1P16, COX4I1P1, EIF5AP4, EIF3E, MCM2, CDH3, HNRNPA3P1, G6PD, HSPE1P3, RALY, HCFC2, GAPDHP65, RPS2P5, ZNF603P, CTD-2184D3.1, LPIN3, KRT8P48, UBE2SP1, SENP3-EIF4A1, STMN3,
KRT18P28, JAKMIP3, C1QTNF1, RP5-850E9.3, TTYH3, XRCC6, YBX1, DNAJA1P3, GNRHR2P1, RP11-540B6.2, KLK9, RANP1, RP11-262H14.5, OLR1, CCNK, GAPDHP21, MYBL2, PRPS1P2, HOXD12, PRNP, RP11-591L14.1, EEF1A1P8, MTND2P32, CTD-2313D3.1, C1QL4,
SNRPB, CCT4P2, MCM10, TIMCCP1, PDIA3, RP5-961K14.1, TIGD3, FOXM1, TUBBP9, ZNRF2P2, CHCHD2P3, ACTG1P15, RP11-9L18.2, ZFP1, ANKRD39, TSSK5P, PAX7, NTMT1, WDR76, CTD-2033A16.2, RPL7AP58, COL17A1, GOT2, EIF4A1P5, ALG1L6P
